Organism: Homo sapiens
Source: miEAA, GO Annotations indirect mature

microRNAs (1):
- hsa-miR-335-5p

microRNA set: NLRP1 inflammasome complex assembly (GO:1904784)
